Pathway: Mo-molybdopterin cofactor biosynthesis (MOBCOB)
Species: Drosophila melanogaster
Database: FlyBase metabolic pathways
Identifier: FBgg0002126
Parent terms: subgroup of Cofactors, carriers and vitamin metabolism (COCAVIT)

Members (7):
- Nfs1 (Nfs1 cysteine desulfurase)
- Mocs2A (Molybdenum cofactor synthesis 2A)
- Mocs2B (Molybdenum cofactor synthesis 2B)
- Mocs1 (Molybdenum cofactor synthesis 1)
- Uba4 (Ubiquitin-like activating enzyme 4)
- mal (maroon-like)
- cin (cinnamon)
